Organism: Schizosaccharomyces pombe
Source: Gene Ontology annotations
Aspect: molecular function
Further genes annotated only to more specific terms: 765
Evidence codes: IBA biological aspect of ancestor; IEA electronic annotation; ISM sequence model

Genes annotated directly (2):
- SPOM_SPAC1039.03 (esterase/lipase): enables, IEA; IBA
- SPOM_SPAPB1A11.02 (esterase/lipase): enables, IEA; IBA

Genes annotated directly: enables, IEA (61):
- aps1
- cdc48 (AAA family ATPase CDC48)
- cdd1 (cytidine deaminase Ccd1)
- cps1 (carboxypeptidase)
- dbr1 (RNA lariat debranching enzyme Dbr1)
- dcd1 (deoxycytidylate deaminase)
- dcp2 (mRNA-decapping complex catalytic subunit Dcp2)
- dcr1 (dicer)
- dcr2 (phosphoprotein phosphatase)
- dis2 (type 1 serine/threonine-protein phosphatase catalytic subunit Dis2)
- dug1 (dipeptidase Dug1)
- fbh1 (DNA helicase I, ubiquitin ligase F-box adaptor Fbh1)
- fml2 (ATP-dependent 3'-5'-directionality DNA helicase fml2)
- gda1 (guanosine diphosphatase)
- gud1 (guanine deaminase)
- hhy1
- irc3 (ATP-dependent DNA helicase Irc3)
- mre11 (Mre11 nuclease)
- nhm1 (m7G(5')pppN diphosphatase)
- npp1 (nucleotide pyrophosphatase)
- odr1
- pct1 (RNA 5'-triphosphatase)
- pnu1 (endodeoxyribonuclease Pnu1)
- ppa1 (serine/threonine protein phosphatase PP2A catalytic subunit Ppa1)
- ppa2 (serine/threonine protein phosphatase PP2A catalytic subunit Ppa2)
- ppa3 (protein phosphatase type 2A)
- ppb1 (calcium-dependent serine/threonine protein phosphatase calcineurin catalytic subunit Ppb1)
- ppe1 (serine/threonine protein phosphatase PP6 catalytic subunit Ppe1)
- pph3 (serine/threonine protein phosphatase)
- ptr8 (transcription factor TFIIH complex ERCC-3 subunit Ptr8)
- pzh1 (serine/threonine protein phosphatase Pzh1)
- sds21 (serine/threonine protein phosphatase PP1 catalytic subunit Sds21)
- siw14 (inositol pyrophosphatase Siw14)
- SPOM_SPAC1039.02 (phosphoprotein phosphatase)
- SPOM_SPAC11D3.14C (oxoprolinase)
- SPOM_SPAC11D3.15 (ATP-hydrolizing 5-oxoprolinase)
- SPOM_SPAC17G6.03 (phosphoprotein phosphatase)
- SPOM_SPAC4A8.06C (esterase/lipase)
- SPOM_SPAC630.12 (lipid phosphatase)
- SPOM_SPAC823.09C (threonine aspartase)
- SPOM_SPAC8E11.04C
- SPOM_SPAC8F11.08C (esterase/lipase)
- SPOM_SPAC977.15
- SPOM_SPAC9G1.08C (phospholipase)
- SPOM_SPBC1778.03C (NADH pyrophosphatase)
- SPOM_SPBC30D10.14
- SPOM_SPBC3F6.01C (serine/threonine protein phosphatase)
- SPOM_SPBC713.07C (polyphosphatase)
- SPOM_SPBPB2B2.05 (class I glutamine amidotransferase family protein)
- SPOM_SPBPB2B2.06C (phosphoprotein phosphatase)
- SPOM_SPCC1840.07C (phosphoprotein phosphatase)
- SPOM_SPCC757.05C (peptidase family M20 protein involved in glutathione catabolism)
- SPOM_SPCC965.14C (cytosine deaminase)
- srs2 (UvrD subfamily ATP-dependent DNA helicase)
- tad2 (tRNA specific adenosine-34 deaminase subunit Tad2)
- ted1 (phosphoprotein phosphatase)
- upf1 (ATP-dependent RNA helicase Upf1)
- ura2 (dihydroorotase Ura2)
- ure2 (nickel-dependent urease Ure2)
- ynd1 (apyrase)
- ysa1 (subfamily NudF ADP-ribose diphosphatase Ysa1)

Genes annotated directly: enables, IBA (4):
crr1, fsh2, SPOM_SPBC18E5.01, SPOM_SPBPJ4664.05

Genes annotated directly: enables, ISM (6):
crd1, SPOM_SPAC6F6.13C, SPOM_SPAC694.04C, SPOM_SPAPB24D3.06C, SPOM_SPBC17G9.12C, SPOM_SPAC23C11.06C

GO term: hydrolase activity
Catalysis of the hydrolysis of various bonds, e.g. C-O, C-N, C-C, phosphoric anhydride bonds, etc.
Identifier: GO:0016787
Parent terms: is a catalytic activity
Child terms with annotated genes: peptidase activity (114); hydrolase activity, acting on ester bonds (236); hydrolase activity, acting on glycosyl bonds (52); hydrolase activity, acting on ether bonds (1); hydrolase activity, acting on carbon-nitrogen (but not peptide) bonds (60); hydrolase activity, acting on acid anhydrides (375); hydrolase activity, acting on carbon-carbon bonds (1); serine hydrolase activity (21); protein-phosphatidylethanolamide deconjugating activity (1); steryl deacetylase activity (1); hydrolase activity, acting on carbon-sulfur bonds (1); palmitoyl hydrolase activity (4)
